Organism: Homo sapiens
Source: Harmonizome dataset GO Biological Process Annotations 2023
Set type: biological process
Association: gene-biological process associations from curated gene annotations
Measurement: association by literature curation

Genes (18):
BEX4, DR1, EP300, FNTA, KAT14, KAT2A, KAT2B, MAPT, MBIP, PRKAA1, PRKAA2, SGF29, TADA2A, TADA3, TPPP, WDR5, YEATS2, ZZZ3

Gene list: regulation of tubulin deacetylation
Any process that modulates the frequency, rate or extent of tubulin deacetylation. Tubulin deacetylation is the removal of an acetyl group from a protein amino acid. (Gene Ontology, GO_0090043)
Link: http://amigo.geneontology.org/amigo/term/GO_0090043
